# PMC3470785-NIHMS377161-supplement-3.pdf-521-ZSCAN2 ZSCAN2

Organism: Homo sapiens
Source: Enrichr library Rummagene transcription factors
Set type: gene sets mined from supplementary tables of open-access papers
Resource: https://rummagene.com/

Genes (43):
- ABI3 (ABI family member 3)
- AKAP1 (A-kinase anchoring protein 1)
- ANGPTL3 (angiopoietin like 3)
- ART1 (ADP-ribosyltransferase 1)
- B3GLCT (beta 3-glucosyltransferase)
- BANF1 (barrier to autointegration nuclear assembly factor 1)
- C4A (complement C4A (Chido/Rodgers blood group))
- C4B (complement C4B (Chido/Rodgers blood group))
- C4B_2 (complement component 4B (Chido/Rodgers blood group), copy 2)
- CHRNB4 (cholinergic receptor nicotinic beta 4 subunit)
- CREG2 (cellular repressor of E1A stimulated genes 2)
- DAPK2 (death associated protein kinase 2)
- DYRK1A (dual specificity tyrosine phosphorylation regulated kinase 1A)
- ECD (ecdysoneless cell cycle regulator)
- EIF2B1 (eukaryotic translation initiation factor 2B subunit alpha)
- EXPH5 (exophilin 5)
- FAM120A (family with sequence similarity 120 member A)
- FBXL13 (F-box and leucine rich repeat protein 13)
- FCHSD2 (FCH and double SH3 domains 2)
- FKBP10 (FKBP prolyl isomerase 10)
- GALR3 (galanin receptor 3)
- GPR45 (G protein-coupled receptor 45)
- ISL1 (ISL LIM homeobox 1)
- KCNJ6 (potassium inwardly rectifying channel subfamily J member 6)
- LLGL2 (LLGL scribble cell polarity complex component 2)
- LRRC8C (leucine rich repeat containing 8 VRAC subunit C)
- LTB4R2 (leukotriene B4 receptor 2)
- MAFG (MAF bZIP transcription factor G)
- MNDA (myeloid cell nuclear differentiation antigen)
- NDUFA13 (NADH:ubiquinone oxidoreductase subunit A13)
- NECTIN1 (nectin cell adhesion molecule 1)
- OGFR (opioid growth factor receptor)
- OR12D1 (olfactory receptor family 12 subfamily D member 1 (gene/pseudogene))
- OR12D2 (olfactory receptor family 12 subfamily D member 2)
- PEG10 (paternally expressed 10)
- PIP5K1B (phosphatidylinositol-4-phosphate 5-kinase type 1 beta)
- PPM1G (protein phosphatase, Mg2+/Mn2+ dependent 1G)
- PYHIN1 (pyrin and HIN domain family member 1)
- RFX3 (regulatory factor X3)
- SLC5A6 (solute carrier family 5 member 6)
- TMSB4X (thymosin beta 4 X-linked)
- TTC23 (tetratricopeptide repeat domain 23)
- XRCC5 (X-ray repair cross complementing 5)

Study: PMC3470785
